Organism: Xenopus tropicalis
Source: Alliance of Genome Resources disease annotations
Evidence codes: IEA electronic annotation

Associated genes (1):
- bbs7: implicated via orthology, IEA based on BBS7 (Hsa), Bbs7 (Mmu)

Disease: Bardet-Biedl syndrome 7
A Bardet-Biedl syndrome characterized by retinitis pigmentosa, postaxial polydactyly, impaired intellectual development, obesity, renal anomalies, and hypogenitalism that has material basis in homozygous mutation in the BBS7 gene on chromosome 4q27.
Identifier: DOID:0110129
Synonyms: BBS7; BBS7-RELATED CILIOPATHY; BBS7-related condition
Parent terms: is a Bardet-Biedl syndrome
